Organism: Xenopus tropicalis
Source: Alliance of Genome Resources disease annotations
Evidence codes: IEA electronic annotation

Associated genes (3):
- cst8 (cystatin-C): implicated via orthology, IEA based on CST3 (Hsa)
- XB990108 (cystatin-like): implicated via orthology, IEA based on CST3 (Hsa)
- LOC100498318 (cystatin-like): implicated via orthology, IEA based on CST3 (Hsa)

Further genes annotated to more specific terms (1):
- itm2b (integral membrane protein 2B)

Disease: CST3-related cerebral amyloid angiopathy
A cerebral amyloid angiopathy that has material basis in an autosomal dominant mutation of the CST3 gene on chromosome 20p11.21.
Identifier: DOID:0070027
Synonyms: amyloidosis VI; Autosomal Dominant Cerebrovascular Amyloidosis; Cerebral Amyloid Angiopathy, Familial; Cerebral Amyloid Angiopathy, Genetic; cerebroarterial amyloidosis, Icelandic type; Dutch Type Hereditary Cerebral Amyloid Angiopathy
Parent terms: is a autosomal dominant disease; is a brain small vessel disease; is a Familial Amyloidosis; is a Metabolic Brain Diseases, Inborn; is a cerebral amyloid angiopathy
Child terms with annotated genes: ITM2B-related cerebral amyloid angiopathy 1 (1)
